Apoptotic DNA Fragmentation and Tissue Homeostasis
Homo sapiens, SMPDB, Enrichment Map gene sets

Identifier: SMP0063772

Genes (9):
TOP2A, HMGB2, DFFA, CASP3, GZMB, ENDOG, CAD, HMGB1, CASP7
